Organism: Homo sapiens
Source: miEAA, NPInter mature

microRNAs (18):
- hsa-miR-1245a
- hsa-miR-148a-3p
- hsa-miR-16-2-3p
- hsa-miR-126-3p
- hsa-miR-216b-5p
- hsa-miR-549a-3p
- hsa-miR-580-3p
- hsa-miR-3065-3p
- hsa-miR-433-3p
- hsa-miR-517-5p
- hsa-miR-495-3p
- hsa-miR-330-3p
- hsa-miR-142-3p
- hsa-miR-518c-3p
- hsa-miR-550a-5p
- hsa-miR-1323
- hsa-miR-1305
- hsa-miR-944

microRNA set: SSPN
